# signal peptidase complex

Organism: Bos taurus
Source: Gene Ontology annotations
Aspect: cellular component
Evidence codes: IBA biological aspect of ancestor; IEA electronic annotation; ISS sequence or structural similarity

A protein complex that is located in the endoplasmic reticulum membrane and cleaves the signal sequence from precursor proteins following their transport out of the cytoplasmic space.

Genes annotated directly (2):
- SEC11A (SEC11 homolog A, signal peptidase complex subunit): part of, ISS; IBA; IEA
- SEC11C (SEC11 homolog C, signal peptidase complex subunit): part of, IEA

Genes annotated directly: part of, IEA; IBA (4):
LOC781197, SPCS1, SPCS2, SPCS3

Identifier: GO:0005787
Parent terms: is a membrane protein complex; is a endoplasmic reticulum protein-containing complex; is a serine-type endopeptidase complex; part of endoplasmic reticulum membrane
